static microtubule bundle
Nakaseomyces glabratus CBS 138, Gene Ontology annotations

A microtubule bundle that has a constant length, and in which microtubule sliding does not take place.

Identifier: GO:0099070
Parent terms: is a microtubule bundle
Aspect: cellular component
Evidence codes: IEA electronic annotation

Genes annotated directly (1):
- CAGL0M07898g: located in, IEA
